Compound: escitalopram
Species: Homo sapiens
Database: DrugCentral

Targets (6):
- ADRA1A (adrenoceptor alpha 1A): pKi 5.412; gpcr
- CHRM1 (cholinergic receptor muscarinic 1): pKi 5.906; gpcr
- HRH1 (histamine receptor H1): pKi 5.706; gpcr
- HTR2C (5-hydroxytryptamine receptor 2C): pKi 5.597; gpcr
- SLC6A2 (solute carrier family 6 member 2): pKi 5.186; transporter
- SLC6A4 (solute carrier family 6 member 4): inhibitor; mechanism of action; pKi 8.959; transporter
